Gene list: regulation of protein ubiquitination
Species: Homo sapiens
Database: Harmonizome dataset GO Biological Process Annotations 2025
Description: Any process that modulates the frequency, rate or extent of the addition of ubiquitin groups to a protein. (Gene Ontology, GO_0031396)
Link: http://amigo.geneontology.org/amigo/term/GO:0031396
Set type: biological process
Association: gene-biological process associations from curated gene annotations
Measurement: association by literature curation

Genes (114):
ADGRB1, AKT1, AMER1, ANGPT1, ARRB1, ARRB2, AXIN1, BAG2, BAG5, BCL10, BEX2, BEX3, BEX4, BIRC2, BIRC3, BIRC7, CAMLG, CAV1, CDK5RAP3, CENPS-CORT, CENPX, CEP78, CHORDC1, COMMD1, CRY1,
CTNNB1, CUL3, DAXX, DCUN1D1, DERL1, DNAJA1, DNAJA3, DNAJB2, FAM107A, FANCI, FBXO33, FBXO4, FBXW7, FOXF2, GNL3L, GSK3A, GSK3B, GTPBP4, HDAC3, HDAC8, HSP90AA1, HSP90AB1, HSPA1A, HSPA1B, HSPBP1,
HUWE1, INAVA, ISG15, IVNS1ABP, KDM1A, KLHL40, LAPTM5, LRRK2, MALT1, MINAR1, MYCBP2, N4BP1, NDFIP1, NDFIP2, NSMCE3, NXN, OGT, PARK7, PAXIP1, PER2, PHF23, PINK1, PINX1, PRICKLE1, PRKCG,
PRKN, PRMT3, PSMD10, PTTG1IP, RASSF1, RCHY1, RIPK2, RPS3, SASH1, SENP2, SEPTIN4, SH3RF2, SIRT7, SPHK1, SPOPL, SPRTN, SPRY2, SQSTM1, STUB1, SVBP, TBC1D7, TGFBR1, TNFAIP3, TRAF6, TSPYL5,
U2AF2, UBB, UBE2D1, UBE2L3, UBE3A, UBQLN1, UBXN1, UFL1, USP4, VPS28, WASHC1, WFS1, WNK1, XIAP
